negative regulation of complement activation (GO:0045916)
Homo sapiens, miEAA, GO Annotations indirect mature

microRNAs (72):
hsa-let-7a-5p, hsa-miR-1237-3p, hsa-miR-1238-3p, hsa-miR-124-3p, hsa-miR-1248, hsa-miR-1252-5p, hsa-miR-1277-5p, hsa-miR-1297, hsa-miR-130b-5p, hsa-miR-132-3p, hsa-miR-136-5p, hsa-miR-142-5p, hsa-miR-16-5p, hsa-miR-183-5p, hsa-miR-190a-3p, hsa-miR-192-3p, hsa-miR-26a-5p, hsa-miR-26b-5p, hsa-miR-3144-3p, hsa-miR-3148, hsa-miR-3190-3p, hsa-miR-3200-3p, hsa-miR-340-5p, hsa-miR-34b-3p, hsa-miR-3609,
hsa-miR-3692-3p, hsa-miR-3938, hsa-miR-410-3p, hsa-miR-4278, hsa-miR-4465, hsa-miR-4489, hsa-miR-4645-3p, hsa-miR-4716-3p, hsa-miR-4752, hsa-miR-4753-3p, hsa-miR-4760-3p, hsa-miR-4776-3p, hsa-miR-4799-5p, hsa-miR-5011-5p, hsa-miR-515-5p, hsa-miR-5189-3p, hsa-miR-519e-5p, hsa-miR-532-5p, hsa-miR-542-3p, hsa-miR-548ah-5p, hsa-miR-548az-5p, hsa-miR-548c-3p, hsa-miR-548m, hsa-miR-548t-5p, hsa-miR-5590-3p,
hsa-miR-5697, hsa-miR-6124, hsa-miR-627-3p, hsa-miR-651-3p, hsa-miR-6516-3p, hsa-miR-656-3p, hsa-miR-664a-3p, hsa-miR-664b-5p, hsa-miR-670-3p, hsa-miR-6732-5p, hsa-miR-6794-5p, hsa-miR-6805-5p, hsa-miR-6809-3p, hsa-miR-6813-3p, hsa-miR-6833-5p, hsa-miR-6846-5p, hsa-miR-6848-5p, hsa-miR-6853-3p, hsa-miR-6884-3p, hsa-miR-7977, hsa-miR-875-5p, hsa-miR-942-5p
